Gene list: colon cancer
Species: Homo sapiens
Database: Harmonizome dataset HPO Gene-Disease Associations
Description: A colorectal cancer that is located_in the colon. (Human Disease Ontology, DOID_219)
Link: http://compbio.charite.de/hpoweb/showterm?id=HP:0003003
Set type: phenotype
Association: gene-phenotype associations by mapping disease genes to disease phenotypes
Measurement: association by data aggregation

Genes (8):
APC, BMPR1A, MLH1, MSH2, MUTYH, RPS19, SMAD4, TP53
